# sodium:chloride symporter activity

Organism: Caenorhabditis elegans
Source: Gene Ontology annotations
Aspect: molecular function
Evidence codes: IEA electronic annotation

Enables the transfer of a solute or solutes from one side of a membrane to the other according to the reaction: Na+(out) + Cl-(out) = Na+(in) + Cl-(in).

Genes annotated directly (1):
- dat-1 (Sodium-dependent dopamine transporter): enables, IEA

Further genes annotated to more specific terms (11):
B0303.11 cat-1 F56F4.3 mod-5 nkcc-1 snf-11 snf-2 snf-3 snf-5 snf-7 snf-9

Identifier: GO:0015378
Parent terms: is a monoatomic anion:sodium symporter activity; is a chloride:monoatomic cation symporter activity
Child terms with annotated genes: dopamine:sodium symporter activity (2); gamma-aminobutyric acid:sodium:chloride symporter activity (7); serotonin:sodium:chloride symporter activity (2); sodium:potassium:chloride symporter activity (2)
